Organism: Homo sapiens
Source: Harmonizome dataset HMDB Metabolites of Enzymes
Set type: metabolite
Association: protein-metabolite associations by manual literature curation
Measurement: association by literature curation

Genes (80):
- ACAP1 (ArfGAP with coiled-coil, ankyrin repeat and PH domains 1)
- ASAP1 (ArfGAP with SH3 domain, ankyrin repeat and PH domain 1)
- ATP10A (ATPase phospholipid transporting 10A (putative))
- ATP10B (ATPase phospholipid transporting 10B (putative))
- ATP10D (ATPase phospholipid transporting 10D (putative))
- ATP11A (ATPase phospholipid transporting 11A)
- ATP11B (ATPase phospholipid transporting 11B (putative))
- ATP11C (ATPase phospholipid transporting 11C (ATP11C blood group))
- ATP8A1 (ATPase phospholipid transporting 8A1)
- ATP8A2 (ATPase phospholipid transporting 8A2)
- ATP8B1 (ATPase phospholipid transporting 8B1)
- ATP8B2 (ATPase phospholipid transporting 8B2)
- ATP8B3 (ATPase phospholipid transporting 8B3)
- ATP8B4 (ATPase phospholipid transporting 8B4 (putative))
- ATP9A (ATPase phospholipid transporting 9A)
- CAVIN2 (caveolae associated protein 2)
- INPP5D (inositol polyphosphate-5-phosphatase D)
- INPPL1 (inositol polyphosphate phosphatase like 1)
- PIGA (phosphatidylinositol glycan anchor biosynthesis class A)
- PIGB (phosphatidylinositol glycan anchor biosynthesis class B)
- PIGC (phosphatidylinositol glycan anchor biosynthesis class C)
- PIGF (phosphatidylinositol glycan anchor biosynthesis class F)
- PIGG (phosphatidylinositol glycan anchor biosynthesis class G (EMM blood group))
- PIGH (phosphatidylinositol glycan anchor biosynthesis class H)
- PIGL (phosphatidylinositol glycan anchor biosynthesis class L)
- PIGM (phosphatidylinositol glycan anchor biosynthesis class M)
- PIGN (phosphatidylinositol glycan anchor biosynthesis class N)
- PIGO (phosphatidylinositol glycan anchor biosynthesis class O)
- PIGQ (phosphatidylinositol glycan anchor biosynthesis class Q)
- PIGS (phosphatidylinositol glycan anchor biosynthesis class S)
- PIGT (phosphatidylinositol glycan anchor biosynthesis class T)
- PIGU (phosphatidylinositol glycan anchor biosynthesis class U)
- PIGV (phosphatidylinositol glycan anchor biosynthesis class V)
- PIGW (phosphatidylinositol glycan anchor biosynthesis class W)
- PIGX (phosphatidylinositol glycan anchor biosynthesis class X)
- PIGY (phosphatidylinositol glycan anchor biosynthesis class Y)
- PIGZ (phosphatidylinositol glycan anchor biosynthesis class Z (Gwada blood group))
- PIK3C3 (phosphatidylinositol 3-kinase catalytic subunit type 3)
- PIK3CA (phosphatidylinositol-4,5-bisphosphate 3-kinase catalytic subunit alpha)
- PIK3CB (phosphatidylinositol-4,5-bisphosphate 3-kinase catalytic subunit beta)
- PIK3CD (phosphatidylinositol-4,5-bisphosphate 3-kinase catalytic subunit delta)
- PIK3CG (phosphatidylinositol-4,5-bisphosphate 3-kinase catalytic subunit gamma)
- PIP4P1 (phosphatidylinositol-4,5-bisphosphate 4-phosphatase 1)
- PIP4P2 (phosphatidylinositol-4,5-bisphosphate 4-phosphatase 2)
- PISD (phosphatidylserine decarboxylase)
- PITPNA (phosphatidylinositol transfer protein alpha)
- PITPNB (phosphatidylinositol transfer protein beta)
- PITPNC1 (phosphatidylinositol transfer protein cytoplasmic 1)
- PITPNM1 (phosphatidylinositol transfer protein membrane associated 1)
- PITPNM2 (phosphatidylinositol transfer protein membrane associated 2)
- PITPNM3 (PITPNM family member 3)
- PLA1A (phospholipase A1 member A)
- PLCB1 (phospholipase C beta 1)
- PLCB2 (phospholipase C beta 2)
- PLCB3 (phospholipase C beta 3)
- PLCB4 (phospholipase C beta 4)
- PLCD1 (phospholipase C delta 1)
- PLCD3 (phospholipase C delta 3)
- PLCD4 (phospholipase C delta 4)
- PLCE1 (phospholipase C epsilon 1)
- PLCG1 (phospholipase C gamma 1)
- PLCG2 (phospholipase C gamma 2)
- PLCH1 (phospholipase C eta 1)
- PLCH2 (phospholipase C eta 2)
- PLCXD1 (phosphatidylinositol specific phospholipase C X domain containing 1)
- PLCXD2 (phosphatidylinositol specific phospholipase C X domain containing 2)
- PLCXD3 (phosphatidylinositol specific phospholipase C X domain containing 3)
- PLCZ1 (phospholipase C zeta 1)
- PLEKHA8 (pleckstrin homology domain containing A8)
- PLSCR1 (phospholipid scramblase 1)
- PLSCR2 (phospholipid scramblase 2)
- PLSCR3 (phospholipid scramblase 3)
- PLSCR4 (phospholipid scramblase 4)
- PLSCR5 (phospholipid scramblase family member 5)
- PLTP (phospholipid transfer protein)
- PREX1 (phosphatidylinositol-3,4,5-trisphosphate dependent Rac exchange factor 1)
- PTDSS1 (phosphatidylserine synthase 1)
- PTDSS2 (phosphatidylserine synthase 2)
- PTEN (phosphatase and tensin homolog)
- TPTE2 (transmembrane phosphoinositide 3-phosphatase and tensin homolog 2)

Gene set: PIP2(20:3(5Z,8Z,11Z)/18:0)
Link: http://www.hmdb.ca/metabolites/HMDB10123
